Organism: Homo sapiens
Source: Harmonizome dataset InterPro Predicted Protein Domain Annotations
Set type: protein domain
Association: protein-protein domain associations by sequence similarity to domain signatures
Measurement: association by computational motif search

Genes (7):
ACBD5, ECI2, ACBD3, DBI, ACBD4, ACBD6, ACBD7

Gene list: Acyl-CoA-binding protein, ACBP
Link: https://www.ebi.ac.uk/interpro/entry/IPR000582
